Organism: Caenorhabditis elegans
Source: Gene Ontology annotations
Aspect: cellular component
Evidence codes: EXP inferred from experiment; IBA biological aspect of ancestor; IC inferred by curator; IDA direct assay; IEA electronic annotation; IMP mutant phenotype; ISS sequence or structural similarity; NAS non-traceable author statement

Genes annotated directly (39):
- unc-101 (AP-1 complex subunit mu-1-I;MHD domain-containing protein): located in, EXP PMID:26762178; IEA
- hut-1 (UAA transporter): located in, IDA (part of intestine) PMID:19270184
- sqv-2 (Beta-1,3-galactosyltransferase sqv-2): located in, IDA PMID:15987734; IEA
- pad-2 (GDP-fucose protein O-fucosyltransferase 2): located in, EXP PMID:15233996; IEA
- plr-1 (putative E3 ubiquitin-protein ligase plr-1): located in, IDA PMID:24401370
- exl-1 (Chloride intracellular channel exl-1): located in, IDA (part of neuron; part of muscle cell) PMID:14684823
- tat-5 (Phospholipid-transporting ATPase;putative phospholipid-transporting ATPase tat-5): located in, NAS PMID:30213940
- rab-6.1 (Ras-related protein rab-6.1): is active in, IBA | located in, EXP PMID:21613545; EXP PMID:26891225; IEA
- tat-1 (Phospholipid-transporting ATPase tat-1): located in, IDA PMID:18939953
- casy-1 (Calsyntenin C-terminal domain-containing protein;Secreted calsyntenin-1): located in, IDA PMID:25035490
- mon-2 (Monensin-resistant homolog 2): located in, NAS PMID:30213940; IEA
- pst-1 (Adenosine 3'-phospho 5'-phosphosulfate transporter 1): located in, IDA PMID:19920077
- sql-1 (GRIP domain-containing protein): is active in, IBA | located in, IDA PMID:23444385; IEA
- daf-37 (G-protein coupled receptor daf-37): located in, EXP PMID:22665789; IEA
- ntp-1 (Nucleoside-triphosphatase ntp-1): is active in, IBA | located in, IDA PMID:15102851
- lrk-1 (Leucine-rich repeat serine/threonine-protein kinase 1): located in, IDA PMID:17346966; IDA PMID:26853528; IEA
- cutl-19 (Cuticlin-like protein 19): located in, IDA PMID:21613545; IEA
- famk-1 (Extracellular serine/threonine protein kinase CeFam20): colocalizes with, IBA
- chup-1 (Cholesterol uptake protein 1): located in, IDA PMID:22479487
- R05D11.9 (Sphingomyelin phosphodiesterase 4): located in, ISS PMID:16517606
- rab-10 (Ras-related protein Rab-10): is active in, IBA | located in, IDA PMID:16394106
- gon-1 (A disintegrin and metalloproteinase with thrombospondin motifs gon-1;Peptidase M12B domain-containing protein): located in, EXP PMID:22419820; IEA
- pad-1 (Protein pad-1): located in, NAS PMID:30213940
- mig-14 (Protein wntless homolog): located in, ISS PMID:16678095
- gna-2 (glucosamine-phosphate N-acetyltransferase): located in, ISS PMID:15105376
- ric-19 (Resistance to inhibitors of cholinesterase protein 19): located in, IDA PMID:19797081
- cogc-3: located in, IDA PMID:16354716
- pst-2 (Adenosine 3'-phospho 5'-phosphosulfate transporter 2): located in, IDA PMID:19920077; IDA PMID:23633144
- golg-5 (Golgin-84): located in, ISS; IEA
- cni-1 (Protein cornichon homolog 1): located in, IDA (part of AVA) PMID:24094107
- tbc-3 (Rab-GAP TBC domain-containing protein): is active in, IBA | located in, IDA PMID:18497747
- rab-39 (Ras-related protein rab-39): located in, ISS; IEA
- hst-2 (Heparan sulfate 2-O-sulfotransferase hst-2): located in, ISS PMID:15671174
- rab-6.2 (Ras-related protein rab-6.2): colocalizes with, IMP PMID:22213799 | is active in, IBA | located in, EXP PMID:21613545; EXP PMID:26891225; IEA
- lin-10 (Protein lin-10): colocalizes with, IMP (part of intestinal cell) PMID:22213799 | located in, IDA PMID:15647374; IEA
- pmr-1 (Calcium-transporting ATPase): located in, IDA PMID:11134055; IEA
- aman-2 (Alpha-mannosidase): located in, IDA PMID:23633144
- srf-3 (UDP-galactose/UDP-N-acetylglucosamine transporter srf-3): located in, IC PMID:15123614
- swt-1 (Sugar transporter SWEET1): located in, IDA PMID:21107422

Genes annotated directly: is active in, IBA (100):
aex-6, B0205.4, bicd-1, bre-4, C15H9.5, C16C2.4, C26C6.9, C47D12.2, C52B9.4, cdc-50.B, cept-1, cept-2, chat-1, che-13, cln-3.1, cln-3.2, cogc-1, D2045.7, dhhc-1, dhhc-10, dhhc-11, dhhc-12, dhhc-2, dhhc-3, dhhc-4,
dhhc-6, dhhc-7, dhhc-8, dhhc-9, dsc-4, elmd-1, ept-1, gasr-8, gcc-1, gcc-2, gly-10, gly-11, gly-12, gly-13, gly-14, gly-2, gly-3, gly-4, gly-5, gly-6, gly-7, gly-8, gly-9, golg-4, gop-1,
hrg-10, hrg-9, hse-5, hst-1, itm-2, let-268, lge-1, mig-22, mig-23, paqr-3, pdr-1, pisy-1, popl-7, rab-1, rab-11.1, rab-11.2, rab-18, rab-33, rab-37, rabr-3, rabr-4, rbg-3, rib-2, ril-2, sel-9,
soap-1, spe-10, spe-21, sqv-3, sqv-5, sym-4, tag-120, tmed-1, tmed-10, tmed-12, tmed-13, tmed-3, tmed-4, tpst-1, tpst-2, trpp-12, W03G11.2, xbx-6, Y41E3.8, Y42H9AR.2, Y45G12B.2, Y53C12A.3, Y54E10BR.2, Y54F10AL.1, zipt-11

Genes annotated directly: located in, IEA (58):
- agef-1 (SEC7 domain-containing protein)
- apb-3 (AP-3 complex subunit beta)
- apd-3 (AP-3 complex subunit delta;AP-3 complex subunit delta domain-containing protein)
- apg-1 (AP-1 complex subunit gamma)
- apm-1 (MHD domain-containing protein)
- apm-3 (MHD domain-containing protein)
- aps-1 (AP complex subunit sigma)
- aps-3 (AP complex mu/sigma subunit domain-containing protein)
- apt-9 (ADP-ribosylation factor-binding protein GGA1)
- arf-5 (ADP-ribosylation factor)
- arl-3 (ADP-ribosylation factor-like protein 3)
- arl-5 (ADP-ribosylation factor-like protein 5)
- C34D4.4
- cert-1 (Ceramide transfer protein)
- copg-1 (Coatomer subunit gamma;putative coatomer subunit gamma)
- eas-1
- emc-5 (Membrane magnesium transporter)
- ergi-3 (Endoplasmic reticulum-Golgi intermediate compartment protein 3)
- F32D8.14 (Protein YIPF)
- gbf-1 (Golgi-specific brefeldin A-resistance guanine nucleotide exchange factor 1 homolog)
- glo-1 (Ras-related protein Rab)
- golg-2 (Golgin subfamily A conserved domain-containing protein)
- gpap-1 (Putative inositol monophosphatase 3)
- lmd-3 (LysM domain-containing protein;Oxidation resistance protein 1)
- mppe-1 (Metallophosphoesterase 1 homolog)
- nucb-1 (NUCB1-like N-terminal domain-containing protein)
- rab-14 (Ras-related protein Rab-14)
- rab-30 (Ras-related protein Rab-30)
- rfgp-1 (ADP-ribosylation factor GTPase-activating protein 1)
- rnf-145 (RING finger protein 145 homolog)
- sec-22 (Vesicle-trafficking protein SEC22b)
- sedl-1 (putative trafficking protein particle complex subunit 2)
- snx-1 (PX domain-containing protein)
- spe-4 (Presenilin spe-4)
- syx-16 (t-SNARE coiled-coil homology domain-containing protein)
- tbc-1 (TBC1 domain family member 23)
- tbc-8 (Rab GTPase-activating protein tbc-8)
- trpp-1 (Trafficking protein particle complex subunit)
- trpp-3 (Trafficking protein particle complex subunit 3 homolog)
- trpp-4 (Trafficking protein particle complex subunit)
- trpp-5 (Trafficking protein particle complex subunit 5)
- trpp-6 (Trafficking protein particle complex subunit 6B)
- trpp-9 (Trafficking protein particle complex subunit 9)
- tsp-12 (Tetraspanin-12)
- unc-11 (Phosphatidylinositol-binding clathrin assembly protein unc-11)
- unc-69 (Short coiled-coil protein;Short coiled-coil protein homolog)
- uso-1 (Uso1_p115_head domain-containing protein)
- vps-41 (Vacuolar protein sorting-associated protein 41 homolog)
- vps-51 (Vacuolar protein sorting-associated protein 51 homolog)
- vps-52 (Vacuolar protein sorting-associated protein 52 homolog)
- vps-53 (Vacuolar protein sorting-associated protein 53 homolog)
- vps-54 (Vacuolar protein sorting-associated protein 54)
- W02D9.2 (Protein YIPF)
- Y110A7A.9 (WD repeat-containing protein 11;WD_REPEATS_REGION domain-containing protein)
- Y47G6A.18
- Y60A3A.19 (Protein YIPF)
- ZK849.1 (PDZ domain-containing protein)
- ZK858.6 (Transmembrane 9 superfamily member)

Genes annotated directly: is active in, IBA | located in, IEA (14):
- gopc-1 (Golgi-associated PDZ and coiled-coil motif-containing protein)
- Y25C1A.7 (Protein YIPF;Yip1 domain-containing protein)
- rab-19 (Ras-related protein Rab-43)
- Y42H9AR.1 (PDZ GRASP-type domain-containing protein)
- obr-4 (Oxysterol-binding protein)
- slc-30A5 (Proton-coupled zinc antiporter SLC30A5)
- vti-1 (t-SNARE coiled-coil homology domain-containing protein)
- ykt-6 (synaptobrevin family protein)
- memb-2
- unc-108 (Ras-related protein Rab-2)
- toc-1 (similar to Transporter Of divalent Cations)
- rib-1 (Exostosin-1 homolog)
- memb-1
- arl-1 (ADP-ribosylation factor-like protein 1)

Complexes and other annotated entities (1):
- tat-5-mon-2-pad-1, golgi transporter complex: located in, NAS PMID:30213940

Further genes annotated to more specific terms (167):
aex-5 aman-3 apb-1 arf-1 B0024.15 bli-4 bre-2 bre-5 bus-12 bus-17 bus-2 bus-24 C14B9.3 C31H2.4 C47F8.3 C47F8.5 C47F8.6 C54C8.3 C56A3.8 C56C10.7 C56C10.9 cav-1 cav-2 cccp-1 chc-1
chst-1 clic-1 cogc-2 cogc-4 cogc-5 cogc-6 cogc-8 cone-1 copa-1 copb-1 copb-2 copd-1 cope-1 copz-1 crp-1 dhcr-24 dhhc-14 E03H4.11 erd-2.1 ergi-1 F08A8.5 F11A10.6 F14B6.4 F14B6.6 F14E5.2
F30F8.10 F35C11.4 F36H9.5 F48F7.3 F49E12.12 F53B1.2 F54C8.7 fut-1 fut-2 fut-3 fut-5 fut-6 fut-8 galt-1 glct-1 glct-2 glct-3 glct-4 glct-5 glct-6 gly-20 gos-28 gphr-1 gphr-2 hid-1
hop-1 hpd-1 hsp-16.1 hsp-16.11 hst-3.1 hst-3.2 ile-1 ile-2 K07F5.22 kpc-1 M01F1.9 maa-1 mans-1 mans-2 mob-4 nsf-1 nstp-1 nstp-10 nstp-2 nstp-3 nstp-4 nstp-5 nstp-6 nstp-7 nstp-8
nstp-9 odr-4 pen-2 pgap-2 pgap-3 phaf-1 R06F6.8 R12B2.2 rei-1 rei-2 rer-1 rfgp-2 rnf-121 rund-1 sar-1 scm-1 scp-1 sec-16A.2 sec-24.2 sel-12 sly-1 sms-1 sms-2 sms-3 sms-5
snx-3 sqv-1 sqv-6 sqv-7 sqv-8 sul-1 svh-11 swt-2 swt-3 swt-4 syx-5 syx-6 T03F1.12 T09E11.10 T09F5.1 T10F2.5 T15D6.5 T19A6.1 T23B12.5 tat-2 tat-6 trpp-10 trpp-8 ubc-17 ugtp-1
unc-17 unc-50 vps-45 W02F12.2 warf-1 wee-1.3 Y38F1A.8 Y41C4A.32 Y41E3.7 Y45G5AM.9 Y47G6A.7 Y57G11C.22 Y7A5A.1 yif-1 ZC8.6 zipt-9 ZK185.4

GO term: Golgi apparatus
A membrane-bound cytoplasmic organelle of the endomembrane system that further processes the core oligosaccharides (e.g. N-glycans) added to proteins in the endoplasmic reticulum and packages them into membrane-bound vesicles. The Golgi apparatus operates at the intersection of the secretory, lysosomal, and endocytic pathways.
Identifier: GO:0005794
Synonyms: Golgi complex
Parent terms: is a intracellular membrane-bounded organelle; part of cytoplasm; part of endomembrane system
Child terms with annotated genes: Golgi membrane (180); GARP complex (4); Golgi lumen (3); cis-Golgi network (9); COG complex (7); COPI vesicle coat (8); clathrin coat of trans-Golgi network vesicle (9); Ric1-Rgp1 guanyl-nucleotide exchange factor complex (2); Golgi apparatus subcompartment (89); TRAPPII protein complex (6); TRAPPIII protein complex (4)
